# Mycobacterium Marinum

Organism: Homo sapiens
Source: Enrichr library Rare Diseases AutoRIF Gene Lists
Set type: genes associated with a disease
Resource: https://amp.pharm.mssm.edu/geneshot/

Genes (197):
TYR, CDC42, F11, POLL, NLRX1, SARS1, GAA, SCPEP1, NLRP3, NOD1, MBP, SNAPC1, STAT3, SQSTM1, MPI, CD36, MIF, NLRC3, MAL, RND1, SRI, RND3, NAT1, EGR3, MYC,
CXCR4, CCR2, F3, LTA4H, ANG, CXCR1, POLI, RHOH, SOD2, INHA, PTPN6, XCL1, SELL, MX1, TANK, RAG1, SRC, C3, ICAM1, TUB, C5, TLR2, MSRA, TG, RAC1,
CFTR, DST, MOK, ACTR2, CLC, CXCL8, LYZ, CYCS, ITCH, CXCL10, TRAF6, HMGB1, CSF1R, COIL, RHOJ, BAD, MARCO, GNLY, KLHL27, CCL2, CD1D, LCP1, POLE, TNF, GATC,
RAC2, ATG5, NPS, LTB, GAN, REN, SMPD1, CASP1, LEPR, PAN2, NAT2, CD80, DRAM1, IFNGR1, IL10, TBX21, ARC, CIT, ATG7, IL18, DGAT1, NOS2, FURIN, ACTR3, ARAF,
CD14, PRKN, TLR7, SCT, STING1, MALL, CXCR3, RHOG, TGFB1, BOC, CD2, FOXP3, TAT, AHR, DEDD, RAC3, CD163, IL17A, ESX1, LAT, LAMP1, MIP, RHOA, UBC, ADH5,
TOP2A, NOD2, CD68, SCARB1, TBK1, TLR4, ACR, CD4, NAGA, MTOR, LTA, PALM, BOLL, EFS, RHOBTB1, OXR1, TLR8, RHOV, ZAP70, TLR9, CXCL11, MYD88, EMB, IL18R1, LIPA,
GCK, CD7, VDR, KIT, MFAP4, EPHX1, DGAT2, M6PR, CHIA, NCF1, CFP, RHOT1, CXCR2, RHOF, LDLR, RBFA, RHO, TLR5, TLR1, MPEG1, SCARB2, RHOU, TLR3, GATA3, PNP,
HIF1A, RHOBTB3, RHOBTB2, PYCARD, FRY, PGLS, CD86, IL17C, MMP9, NTM, NFKBIA, GP6, AIM2, NLRP1, CAPS, FAS, SMS, TF, CD209, IL1B, CD40, SRM
